Gene list: mitochondrial fission
Organism: Homo sapiens
Source: Harmonizome dataset GO Biological Process Annotations 2025
Set type: biological process
Association: gene-biological process associations from curated gene annotations
Measurement: association by literature curation
The division of a mitochondrion within a cell to form two or more separate mitochondrial compartments. (Gene Ontology, GO_0000266)
Link: http://amigo.geneontology.org/amigo/term/GO:0000266

Genes (14):
- MTFR1L (mitochondrial fission regulator 1 like)
- MIURF (mitochondrial elongation factor 1 upstream open reading frame)
- MTFR2 (mitochondrial fission regulator 2)
- MED12 (mediator complex subunit 12)
- DNM1L (dynamin 1L)
- MFF (mitochondrial fission factor)
- MUL1 (mitochondrial E3 ubiquitin protein ligase 1)
- SLC25A46 (solute carrier family 25 member 46)
- MTFR1 (mitochondrial fission regulator 1)
- MTFP1 (mitochondrial fission process 1)
- GDAP1 (ganglioside induced differentiation associated protein 1)
- PRKN (parkin RBR E3 ubiquitin protein ligase)
- FIS1 (fission, mitochondrial 1)
- UCP2 (uncoupling protein 2)
